vulva morphology variant
Caenorhabditis elegans, WormBase phenotype annotations

Animals exhibit variations in the gross structure or organization of the reproductive organ required for depositing eggs and for influencing male mating behavior compared to control.

Identifier: WBPhenotype:0000695
Parent terms: is a hermaphrodite reproductive system morphology variant; is a organ phenotype
Child terms with annotated genes: vulval invagination variant L4 (39); everted vulva (70); protruding vulva (817); protrusion at vulval region (4); bivulva (9)
Further genes annotated only to more specific terms: 839

Genes whose perturbation gives this phenotype (72):
- bar-1 (Beta-catenin/armadillo-related protein 1): (allele) WBPaper00004408
- cki-1 (Cyclin-dependent kinase inhibitor 1): (RNAi) WBPaper00024252
- cul-1 (Cullin-1): (allele) WBPaper00004382
- daf-16 (Forkhead box protein O): (allele) WBPaper00041930
- dpy-26 (Condensin complex subunit dpy-26): (allele) WBPaper00000666
- eaf-1 (Ell-associated factor Eaf): (RNAi) WBPaper00040146
- efl-1 (E2F/DP family winged-helix DNA-binding domain-containing protein): (RNAi) WBPaper00024252
- egl-13 (HMG box domain-containing protein;Transcription factor egl-13): (allele) WBPaper00003386
- egl-18 (Putative transcription factor egl-18): (allele) WBPaper00000635; (allele) WBPaper00004408
- egl-26 (Egg-laying defective protein 26): (allele) WBPaper00000635
- egl-27 (Egg-laying defective protein 27;GATA-type domain-containing protein): (allele) WB:WBVar00089296
- egl-38 (Paired box protein 5 homolog): (allele) WBPaper00000635; (allele) WBPaper00025221
- egl-43 (Zinc finger protein egl-43): (RNAi) WBPaper00032298
- F44B9.5 (Lipid droplet-regulating VLDL assembly factor AUP1 homolog): (RNAi) WBPaper00024252
- F55A8.7: (allele) WBPaper00000635; (allele) WBPaper00004408
- fkb-6 (peptidylprolyl isomerase): (RNAi) WBPaper00030836
- fos-1 (Transcription factor fos-1): (allele) WBPaper00033081; (RNAi) WBPaper00032298; (RNAi) WBPaper00037678
- fzr-1 (Fizzy-related protein homolog): (RNAi) WBPaper00024252; (RNAi) WBPaper00005137
- fzy-1 (WD repeat-containing protein fzy-1): (RNAi) WBPaper00024252
- gls-1 (Germline survival defective-1): (RNAi) WBPaper00033153
- hda-1 (Histone deacetylase 1): (allele) WBPaper00043890; (RNAi) WBPaper00043890
- hlh-28 (BHLH domain-containing protein): (RNAi) WBPaper00029063
- hlh-29 (BHLH domain-containing protein): (RNAi) WBPaper00029063
- hlh-8 (Twist-related protein): (allele) WBPaper00036744
- hmg-1.2 (High mobility group protein 1.2): (allele) WBPaper00003453
- ipla-1 (Intracellular phospholipase A1): (allele) WBPaper00031898
- K12C11.1 (Peptidase M24 domain-containing protein;Xaa-Pro dipeptidase): (allele) WBPaper00035491
- lag-1 (Suppressor of hairless protein homolog): (RNAi) WBPaper00032298
- let-502 (Rho-associated protein kinase let-502): (RNAi) WBPaper00041530
- let-765 (Protein strawberry notch homolog): (RNAi) WBPaper00036029
- lin-11 (Protein lin-11): (allele) WBPaper00041660
- lin-15A (Protein lin-15A): (RNAi) WBPaper00024252
- lin-17 (Frizzled-4): (allele) WBPaper00024693
- lin-18 (Inactive tyrosine-protein kinase RYK): (allele) WBPaper00024693
- lin-29 (C2H2-type domain-containing protein;Zinc finger transcription factor lin-29): (allele) WBPaper00000635
- lin-35 (Retinoblastoma-like protein homolog lin-35): (RNAi) WBPaper00024252
- lin-36 (Protein lin-36): (RNAi) WBPaper00024252
- lin-53 (putative histone-binding protein lin-53): (RNAi) WBPaper00024252
- mbk-2 (Dual specificity tyrosine-phosphorylation-regulated kinase mbk-2): (RNAi) WBPaper00005756
- mel-11 (cGMP-dependent protein kinase interacting domain-containing protein): (RNAi) WBPaper00041530
- mig-10 (Abnormal cell migration protein 10): (allele) WBPaper00001105
- mig-12: (allele) WBPaper00001105
- mig-14 (Protein wntless homolog): (allele) WBPaper00004408
- nhr-67 (Nuclear hormone receptor family member nhr-67): (RNAi) WBPaper00029327
- numr-1 (PB1 domain-containing protein): (allele) WBPaper00036303
- osm-11 (Notch ligand osm-11): (allele) WBPaper00032102
- par-1 (Serine/threonine-protein kinase par-1): (RNAi) WBPaper00005653
- peb-1 (FLYWCH-type zinc finger-containing protein peb-1): (RNAi) WBPaper00024643
- pst-1 (Adenosine 3'-phospho 5'-phosphosulfate transporter 1): (allele) WBPaper00036358
- pvl-5: (allele) WBPaper00004408
- pvl-6: (allele) WBPaper00004408
- R06B9.7: (allele) WBPaper00004408
- R13H8.3 (ncRNA): (allele) WBPaper00041930
- R13H8.4 (ncRNA): (allele) WBPaper00041930
- R13H8.5 (ncRNA): (allele) WBPaper00041930
- R13H8.6: (allele) WBPaper00041930
- rsp-1 (putative splicing factor, arginine/serine-rich 1): (RNAi) WBPaper00003988; (RNAi) WBPaper00005023
- rsp-6 (putative splicing factor, arginine/serine-rich 6): (RNAi) WBPaper00003988; (RNAi) WBPaper00005023
- rsr-1 (PWI domain-containing protein): (RNAi) WBPaper00005023
- sdc-1 (C2H2-type domain-containing protein;Zinc finger protein sdc-1): (allele) WBPaper00000635
- sec-10 (Exocyst complex component 5): (allele) WBPaper00045906
- sel-8 (Protein lag-3): (RNAi) WBPaper00004120
- sem-4 (Spalt-like protein sem-4): (allele) WBPaper00004408
- sma-1 (Spectrin beta chain): (allele) WBPaper00065564
- smn-1 (Tudor domain-containing protein): (RNAi) WBPaper00028478
- smo-1 (Small ubiquitin-related modifier): (allele) WBPaper00035491
- ubc-12 (NEDD8-conjugating enzyme ubc-12): (RNAi) WBPaper00004363
- unc-40 (Netrin receptor unc-40): (allele) WBPaper00033081
- unc-59 (Septin): (allele) WB:WBVar00143070
- unc-6 (Netrin unc-6): (allele) WBPaper00033081
- xpa-1 (XPA C-terminal domain-containing protein): (allele) WBPaper00031296
- zfh-2 (Zinc Finger and Homeobox;Zinc finger homeobox protein 4;Zinc finger protein): (RNAi) WBPaper00031929
